Organism: Homo sapiens
Source: ChEA3 tissue library, colon
Content: genes co-expressed with the factor in samples of this tissue

Co-expressed genes (300):
FIGN, DACH2, PYGO1, CYP27C1, LIX1, HTR2A, COL19A1, EYA4, SERTAD4BP, SLC16A10, MMP16, WNK3, TENM2, TUB, MAGI2, PPP2R2B, SLITRK5, ASXL3, ZFP82, RP11-536C10.20, RP11-576C12.1, AR, ZFP37, LRRN3, PRDM5,
SLCO5A1, SCG3, ABCC9, CXXC4, DNAH8, FGF13, PAK5, MAPDA, ABCA9, JAKMIP2, KCTD16, ILDR2, CTNNA2, LLNLF-187D8.1, HOMER2, FAM184A, GRIK2, CTSLP2, SERAC1, SEZ6L, GPRASP3, ZNF571, RP1-274L7.4, TTC28, ADCY2,
RP11-526D8.7, HYCC1, RP11-536C10.10, PPM1E, ZNF605, OPHN1, TEX35, RP11-402K9.1, NOVA1, TRDN, RP11-454P7.3, AP1B1P1, KCNH5, CACNB4, ZNF626, OR7A5, SLC16A7, TPTE2P2, ZNF583, ZNF225, MPPED2, FGF14, ZIM2, RFTN2, CTD-2062F14.2,
WDR17, HTRA4, CCDC169, MYO1H, ANKRD20A8P, FREM2, CDH12, ANKRD20A5P, SRRM1P2, ADCY8, ZMAT4, SPAG17, ACADL, PDE4DIP, ERC2, GPR137C, STK31, SV2C, RP11-536C10.26, RP11-179A10.2, CA14, COL28A1, XX-CR54.1, RPS4XP5, TOPAZ1,
ZNF493, SLC30A8, GTF2IP7, HSP90AB7P, ZNF542P, ELAVL2, AC135999.2, CCDC160, B3GAT1, PDE11A, BEND6, C2CD3, SLAIN1, CASP14, SLC47A1, TCTN2, RP11-453N18.1, SOX11, BAGE2, CRISPLD1, ZNF333, DPY19L2P1, HYDIN, CPAMD8, RILPL1,
LINC02898, TPTE2P6, FBXO15, PCDHGB6, RP11-386I23.1, GRM5, OR10K2, RP11-484L7.1, GRIA1, RP11-484L7.2, RPS3AP30, AC063976.7, VN1R12P, TCAF2, SYNE1, LPIN1, HEATR4, CHMP1B2P, CSMD3, ANKRD7, LRTM3, TMPRSS11A, OR8B6P, NTRK3, RP11-9J18.1,
OPRM1, ZC3H11D, SFT2D3, ANKRD18B, PCDHB16, ERBB4, TMC2, POTEC, RP11-203I2.2, NLGN1, CFAP69, ADAM32, NXNL2, ERICH3, CYP17A1, PLD5, RP11-358L22.2, ZNF610, FRRS1L, RP11-15B24.5, UNC13C, RP11-507M3.1, NEGR1, SCN1A, TPTEP1,
LRP12, MTCO3P21, DNAH11, DYNAP, AL022344.2, ZNF780A, CTD-2554C21.2, RP11-707M1.1, ZKSCAN3, INSL6, LRP1B, CTC-360J11.4, SMC1B, IGSF5, LCLAT1, PARP15, ZNF891, GBP1P1, TPH2, RNF212B, SPTLC3, TTC34, NF1P4, PCDHA4, SCHIP1,
MDGA2, LGI1, LRRC37BP1, FAR2P1, CLRN1, SCART1, PLA2G2C, CTD-2568A17.1, LGALS17A, ORC6, ANKRD20A19P, DSCAM, TET1P1, ZNF37BP, CTD-2651B20.4, SCRG1, PTPRT, YWHAQP5, SLC35G4, PPP5D1P, HNRNPRP2, ADAM18, RP11-101B14.1, RP11-678L1.1, TOGARAM2,
SRD5A1, PRLHR, ZNF385D, TRAPPC3L, RP11-177B4.1, SCN2A, ADCY1, APELA, TTC7B, RP11-583F2.1, TTC6, GLIPR1L2, ANKRD20A3P, ADAM3A, C2orf92, ZNF717, CLLU1, GRM1, SLC7A14, RBM46, RP11-451G4.2, L2HGDH, CYP46A1, AMPH, CFAP251,
ANKFN1, ZNF470, KCTD1, TRIM49D2, EFCAB6, KLF8, NEK5, LUZP2, ZNF480, CCDC177, BEST3, RP11-574M7.1, ESRRG, ARHGEF9, TMPRSS11B, CCDC144A, FGF12, APOOP5, GBP6, GOLGA2P11, OR11A1, TMC3, NFX1, RBMS3, NRXN3,
IQCF3, PLEKHM3, CCND3P2, RAX2, RP11-45J1.1, RP11-58E21.1, NXPE3, PTGR3, KCNV1, SULT1C5P, GLB1L3, ZNF37A, CDH18, SCN3B, RP11-531F16.3, SERPINB13, RP11-167N24.3, RPS5P7, ERVW-1, SLC1A6, ZFP42, CADM2, DNAJC18, ZNF549, TRPC3

Transcription factor: SOX5 (SRY-box transcription factor 5)
